microRNA set: positive regulation of actin filament bundle assembly (GO:0032233)
Species: Homo sapiens
Database: miEAA, GO Annotations indirect mature

microRNAs (263):
hsa-miR-4452, hsa-miR-520h, hsa-miR-4303, hsa-miR-3675-5p, hsa-miR-6881-5p, hsa-miR-4659a-3p, hsa-miR-8085, hsa-miR-1236-3p, hsa-miR-579-3p, hsa-miR-6867-5p, hsa-miR-519d-3p, hsa-miR-4659b-3p, hsa-miR-3135b, hsa-miR-6893-5p, hsa-miR-522-3p, hsa-miR-106a-5p, hsa-miR-215-5p, hsa-miR-99b-3p, hsa-miR-2392, hsa-miR-4693-3p, hsa-miR-605-5p, hsa-miR-6788-5p, hsa-miR-605-3p, hsa-miR-766-5p, hsa-miR-5685,
hsa-miR-7152-3p, hsa-miR-19a-3p, hsa-miR-6770-5p, hsa-miR-525-5p, hsa-miR-5698, hsa-miR-150-5p, hsa-miR-6875-3p, hsa-miR-4727-3p, hsa-miR-6835-3p, hsa-miR-15b-5p, hsa-miR-153-5p, hsa-miR-4433b-5p, hsa-miR-4460, hsa-miR-526b-3p, hsa-let-7b-5p, hsa-miR-4650-5p, hsa-miR-92a-3p, hsa-miR-6766-5p, hsa-miR-100-5p, hsa-miR-143-5p, hsa-miR-4641, hsa-miR-10a-5p, hsa-miR-96-5p, hsa-miR-5693, hsa-miR-4430,
hsa-miR-1909-3p, hsa-miR-5197-5p, hsa-miR-6742-5p, hsa-miR-6722-5p, hsa-miR-4763-3p, hsa-miR-4251, hsa-miR-3163, hsa-miR-539-5p, hsa-miR-218-5p, hsa-miR-135a-5p, hsa-miR-6890-5p, hsa-miR-3200-5p, hsa-miR-3688-3p, hsa-miR-6778-5p, hsa-miR-6077, hsa-miR-5010-3p, hsa-miR-2276-3p, hsa-miR-186-3p, hsa-miR-7111-3p, hsa-miR-6506-5p, hsa-miR-1250-3p, hsa-miR-6878-5p, hsa-miR-3183, hsa-miR-5581-5p, hsa-miR-27b-3p,
hsa-miR-766-3p, hsa-miR-6778-3p, hsa-miR-4662a-5p, hsa-miR-3918, hsa-miR-4731-5p, hsa-miR-4732-5p, hsa-miR-518a-5p, hsa-miR-5093, hsa-miR-941, hsa-miR-7-5p, hsa-miR-4292, hsa-miR-4308, hsa-miR-192-5p, hsa-miR-6499-3p, hsa-miR-6791-5p, hsa-miR-6763-5p, hsa-miR-203a-5p, hsa-miR-6787-3p, hsa-miR-3180-5p, hsa-miR-147a, hsa-miR-520d-3p, hsa-miR-575, hsa-miR-6864-5p, hsa-miR-302b-3p, hsa-miR-143-3p,
hsa-miR-1233-5p, hsa-miR-5696, hsa-miR-519b-3p, hsa-miR-302e, hsa-miR-320d, hsa-miR-346, hsa-miR-17-5p, hsa-miR-5193, hsa-miR-4664-5p, hsa-miR-6748-3p, hsa-miR-224-3p, hsa-miR-122-5p, hsa-miR-5087, hsa-miR-6818-5p, hsa-miR-6751-3p, hsa-miR-302d-3p, hsa-miR-6722-3p, hsa-miR-6796-5p, hsa-miR-3714, hsa-miR-6779-3p, hsa-miR-6736-3p, hsa-miR-6890-3p, hsa-miR-520c-3p, hsa-miR-3127-5p, hsa-miR-6090,
hsa-miR-30c-1-3p, hsa-miR-7106-5p, hsa-miR-339-5p, hsa-miR-4472, hsa-miR-490-5p, hsa-miR-3681-5p, hsa-miR-26b-5p, hsa-miR-3179, hsa-miR-6768-5p, hsa-miR-3175, hsa-miR-106b-5p, hsa-miR-6808-5p, hsa-miR-6515-3p, hsa-miR-4725-3p, hsa-miR-223-5p, hsa-miR-3136-3p, hsa-miR-520e-3p, hsa-miR-4676-5p, hsa-miR-3652, hsa-miR-4485-5p, hsa-miR-3152-3p, hsa-miR-3620-3p, hsa-miR-130b-5p, hsa-miR-3151-5p, hsa-miR-5589-5p,
hsa-miR-7155-3p, hsa-miR-342-3p, hsa-miR-7107-5p, hsa-miR-3150a-3p, hsa-miR-134-3p, hsa-miR-1193, hsa-miR-520b-3p, hsa-miR-335-5p, hsa-miR-4690-3p, hsa-miR-4516, hsa-miR-302c-3p, hsa-miR-940, hsa-miR-92b-3p, hsa-miR-4651, hsa-miR-619-5p, hsa-miR-4723-3p, hsa-miR-372-3p, hsa-miR-6880-3p, hsa-miR-93-5p, hsa-miR-3973, hsa-miR-5681a, hsa-miR-4434, hsa-miR-6849-5p, hsa-miR-10b-5p, hsa-miR-4487,
hsa-miR-222-3p, hsa-miR-3936, hsa-miR-4707-3p, hsa-miR-6769b-3p, hsa-miR-7150, hsa-miR-4433a-5p, hsa-miR-6756-5p, hsa-miR-3923, hsa-miR-6858-3p, hsa-miR-342-5p, hsa-miR-548c-3p, hsa-miR-4429, hsa-miR-30c-2-3p, hsa-miR-4297, hsa-miR-4311, hsa-miR-6825-5p, hsa-miR-3942-5p, hsa-miR-361-3p, hsa-miR-1199-5p, hsa-miR-1343-5p, hsa-miR-320b, hsa-miR-331-5p, hsa-miR-8485, hsa-miR-520a-3p, hsa-miR-4678,
hsa-miR-3170, hsa-miR-2861, hsa-miR-3135a, hsa-miR-6855-5p, hsa-miR-4524b-3p, hsa-miR-504-3p, hsa-miR-520g-3p, hsa-miR-138-5p, hsa-miR-608, hsa-miR-519a-3p, hsa-miR-527, hsa-miR-7-2-3p, hsa-miR-183-3p, hsa-miR-5089-5p, hsa-miR-874-5p, hsa-miR-373-3p, hsa-miR-1-3p, hsa-miR-30c-5p, hsa-miR-4512, hsa-miR-520a-5p, hsa-miR-320a-3p, hsa-miR-6783-5p, hsa-miR-676-5p, hsa-miR-193b-5p, hsa-miR-4447,
hsa-miR-664b-3p, hsa-miR-182-5p, hsa-miR-33a-3p, hsa-miR-302a-3p, hsa-miR-19b-3p, hsa-miR-6871-3p, hsa-miR-574-5p, hsa-miR-216a-5p, hsa-miR-1298-5p, hsa-miR-320c, hsa-miR-885-3p, hsa-miR-5703, hsa-miR-6782-5p, hsa-miR-6731-5p, hsa-miR-3650, hsa-miR-7-1-3p, hsa-miR-2054, hsa-miR-20a-5p, hsa-miR-2681-3p, hsa-miR-7515, hsa-miR-491-5p, hsa-miR-1234-3p, hsa-miR-6780b-5p, hsa-miR-3662, hsa-miR-512-3p,
hsa-miR-1304-3p, hsa-miR-330-3p, hsa-miR-1207-5p, hsa-miR-7978, hsa-miR-4271, hsa-miR-144-5p, hsa-miR-939-5p, hsa-miR-20b-5p, hsa-miR-193b-3p, hsa-miR-4698, hsa-miR-4703-5p, hsa-miR-519c-3p, hsa-miR-1271-5p
